Organism: Homo sapiens
Source: Harmonizome dataset Pathway Commons Protein-Protein Interactions
Set type: interacting protein
Association: protein-protein associations from low-throughput or high-throughput protein-protein interaction data
Measurement: association by data aggregation

Genes (30):
SHC1 HSP90AA1 CBL LYN CSF1 INPPL1 PAN2 RASA1 YES1 IL34 SOCS3 UBC PTPN1 PKM VAV3 PTPN2 SOS1 GRAP2 SOCS1 HSP90AB1 RUNX1 PIK3R2 ITGAV PIK3R1 THOC5
INPP5D GRB2 FYN STAP2 SRC

Set: CSF1R
colony stimulating factor 1 receptor. The protein encoded by this gene is the receptor for colony stimulating factor 1, a cytokine which controls the production, differentiation, and function of macrophages. This receptor mediates most if not all of the biological effects of this cytokine. Ligand binding activates the receptor kinase through a process of oligomerization and transphosphorylation. The encoded protein is a tyrosine kinase transmembrane receptor and member of the CSF1/PDGF receptor family of tyrosine-protein kinases. Mutations in this gene have been associated with a predisposition to myeloid malignancy. The first intron of this gene contains a transcriptionally inactive ribosomal protein L7 processed pseudogene oriented in the opposite direction. Alternative splicing results in multiple transcript variants. [provided by RefSeq, Dec 2013] (NCBI Entrez Gene Database, 1436)
Link: http://www.ncbi.nlm.nih.gov/gene/1436
